# Leukemia, Myeloid, Acute

Organism: Homo sapiens
Source: Harmonizome dataset HuGE Navigator Gene-Phenotype Associations
Set type: phenotype
Association: gene-phenotype associations by automated GWAS curation
Measurement: genetic association by text-mining

Genes (369):
ABCB1, ABCC1, ABCC3, ABCG2, ABHD16A, ACAA1, ACAD11, ACE, ADAM19, ADAP1, AKR1C3, ALOX12, ALOX12B, ALOX15, ALOX15B, ALOX5, ALOX5AP, ALOXE3, APOA2, ARID5B, ASXL1, ATG9B, BAK1, BAX, BCL2,
BIRC5, BPI, BRD7, C1D, C1QA, C1QB, C1QBP, C1QC, C1RL, C1S, C2, C3, C4BPA, C4BPB, C5, C5AR1, C6, C7, C8A, C8B, C8G, C9, CASP9, CBL, CCL1,
CCL11, CCL13, CCL18, CCL2, CCL20, CCL24, CCL26, CCL5, CCL7, CCL8, CCNH, CCR1, CCR3, CCR4, CCR6, CCR7, CCR8, CCR9, CD14, CD180, CD209, CD33, CD46, CD55, CD93,
CDA, CDKN1A, CDKN2A, CDKN2B, CDKN2B-AS1, CEBPA, CEBPE, CFB, CHIT1, CHST9, CLCA1, CLCA2, CNTNAP1, CORO1C, CRP, CSF3R, CTLA4, CTNNB1, CXCL10, CXCL12, CXCL8, CXCR1, CXCR2, CXXC5, CYBA,
CYP1A1, CYP21A2, CYP2B6, CYP2D6, CYP2E1, DAB2, DCK, DDR1, DEF6, DEFA3, DEFA4, DEFA5, DEFA6, DEFB1, DEFB118, DEFB119, DEFB126, DEFB127, DHX33, DLG5, DNMT3A, DNMT3B, DOK2, EED, EPHX1,
EPO, ERCC1, ERCC2, ERCC5, ETV6, EZH2, F5, FAS, FASLG, FCER1A, FCER1G, FCER2, FCGR2A, FCGR3A, FCGRT, FES, FGF2, FLJ90680, FLT3, FOXJ2, GATA1, GFI1, GGCT, GLS, GPR108,
GSTM1, GSTM5, GSTO2, GSTP1, GSTT1, HES7, HGF, HLA-A, HLA-B, HLA-C, HLA-DPB1, HLA-DQB1, HLA-DRB1, HLA-G, HSPA6, ICAM1, ICAM2, ICAM3, ICAM4, ICAM5, IDH1, IDH2, IKZF1, IL10, IL11RA,
IL17A, IL17C, IL17F, IL23R, IL6, INSL3, IRAK2, IRAK3, IRAK4, IRF1, IRF3, ITGB2, JAK1, JAK2, JAK3, KIR2DL1, KIR2DL2, KIR2DL3, KIR2DL4, KIR2DL5A, KIR2DL5B, KIR2DP1, KIR2DS1, KIR2DS2, KIR2DS3,
KIR2DS4, KIR2DS5, KIR3DL1, KIR3DL2, KIR3DL3, KIR3DP1, KIR3DS1, KIT, KLK1, KLK15, KLK2, KLK4, KLK6, KLK7, KLKB1, KMT2A, KRAS, LBP, LMAN1, LPO, LTBR, LY6G6D, LY96, MAL, MAP2K4,
MAPK8IP3, MASP1, MASP2, MBL2, MBP, MDM2, MEFV, MIF, MPO, MTAP, MTHFR, MTR, MUC6, MUC7, MYD88, NAB2, NAT1, NAT2, NBN, NCF2, NCF4, NDUFS2, NF1, NF2, NFKB1,
NIPAL4, NME1, NOD1, NOD2, NOS1, NOS2, NOS3, NOTCH1, NPM1, NQO1, NRAS, NT5C2, NTRK1, NUDT6, OR10J3, PDCD10, PFKFB2, PHF6, PIM1, PLK2, PML, PTGDR, PTGDR2, PTGS2, PTPN11,
RAC1, RAC2, RAD51, RARA, RASA1, RAVER1, RBBP4, REV3L, RGS6, RPS4XP13, RRM1, RRM2, RUNX1, SCAF4, SCGB1A1, SCNN1A, SECTM1, SELE, SELP, SELPLG, SENP3, SERPINB2, SERPINB3, SERPINC1, SERPINE1,
SERPING1, SERPINI1, SF3B1, SHMT1, SLC22A12, SLC28A1, SLC29A1, SLC2A11, SLCO1B1, SMC1A, SOCS1, SOCS2, SOCS3, SOCS4, SOD1, SOD2, SOD3, SOS1, SPI1, STAG1, STAG2, STAT1, STAT2, STAT3, STAT4,
STAT5A, STAT5B, STAT6, SULT1B1, SUZ12, TAL1, TERC, TERT, TET1, TET2, TET3, TICAM1, TLR1, TLR10, TLR2, TLR3, TLR4, TLR6, TLR9, TMCO6, TNFRSF18, TNFSF18, TNFSF9, TOLLIP, TP53,
TPMT, TRAM1, TSLP, TWF1, TWF2, TYK2, TYMS, U2AF1, VCAM1, VEGFA, WDHD1, WHR1, WT1, XDH, XPC, XRCC1, XRCC3, ZNF76, ZP1
